Organism: Mus musculus
Source: miEAA, miRTarBase mature

microRNAs (1):
mmu-miR-24-3p

microRNA set: Pak7
